microRNA set: galactosylgalactosylxylosylprotein 3-beta-glucuronosyltransferase activity (GO:0015018)
Species: Mus musculus
Database: miEAA, GO Annotations indirect mature

microRNAs (5):
mmu-miR-466l-3p, mmu-miR-425-5p, mmu-miR-590-3p, mmu-miR-374b-5p, mmu-miR-466f-3p
